Relations of Homo sapiens OLFM2 in MSigDB transcription factor motif sets, through Pathway Commons

OLFM2 has its expression controlled by ARNT; CEBPA; MAX; MTF1; MYC; MYOG; PAX2; PAX8; TCF3.